Organism: Mus musculus
Source: miEAA, GO Annotations indirect mature

microRNAs (21):
mmu-miR-149-5p, mmu-miR-329-3p, mmu-miR-5101, mmu-miR-340-5p, mmu-miR-143-3p, mmu-miR-3105-5p, mmu-miR-129-5p, mmu-miR-324-3p, mmu-miR-425-5p, mmu-miR-433-3p, mmu-miR-3088-3p, mmu-miR-1904, mmu-miR-30c-5p, mmu-miR-335-3p, mmu-miR-544-3p, mmu-miR-362-3p, mmu-miR-145a-5p, mmu-miR-30a-5p, mmu-miR-712-5p, mmu-miR-741-3p, mmu-miR-3098-3p

microRNA set: positive regulation of mucus secretion (GO:0070257)
